Organism: Rattus norvegicus
Source: Gene Ontology annotations
Aspect: molecular function
Evidence codes: ISO sequence orthology

Genes annotated directly (1):
- Syk (spleen associated tyrosine kinase): enables, ISO

GO term: interleukin-15 receptor binding
Binding to an interleukin-15 receptor.
Identifier: GO:0016170
Parent terms: is a cytokine receptor binding
